Gene list: N-acetylglucosamine 6-O-sulfotransferase activity
Species: Homo sapiens
Database: Harmonizome dataset GO Molecular Function Annotations 2023
Description: Catalysis of the reaction: 3'-phosphoadenosine 5'-phosphosulfate + N-acetyl-D-glucosamine = adenosine 3',5'-bisphosphate + N-acetyl-D-glucosamine 6-sulfate. (Gene Ontology, GO_0001517)
Link: http://amigo.geneontology.org/amigo/term/GO:0001517
Set type: molecular function
Association: gene-molecular function associations from curated gene annotations
Measurement: association by literature curation

Genes (7):
CHST1, CHST2, CHST3, CHST4, CHST5, CHST6, CHST7
